NAD+-protein-histidine ADP-ribosyltransferase activity (GO:0140815)
Rattus norvegicus, miEAA, GO Annotations indirect mature

microRNAs (2):
- rno-miR-7b
- rno-miR-7a-5p
